Organism: Mus musculus
Source: Alliance of Genome Resources curated wild-type expression
Aspect: anatomical structure

Genes expressed here (5):
- Hspg2 (perlecan (heparan sulfate proteoglycan 2)): (TS28, immunohistochemistry) PMID:22222602
- Lamc1 (laminin, gamma 1): (TS28, immunohistochemistry) PMID:22222602
- Lamc2 (laminin, gamma 2): (TS28, immunohistochemistry) PMID:22222602
- Lamc3 (laminin gamma 3): (TS28, immunohistochemistry) PMID:22222602
- Megf9 (multiple EGF-like-domains 9): (TS28, immunohistochemistry) PMID:16981854

Structure: Bruch's membrane
Identifier: EMAPA:37450
Parent terms: part of optic choroid
